Organism: Homo sapiens
Source: Harmonizome dataset CCLE Cell Line Proteomics
Set type: cell line
Association: gene-cell line associations by differential expression of genes across cell lines
Measurement: protein expression by mass spectrometry

Genes (330):
FBLL1, NFIA, ACSM3, RAB3A, AREG, ELP2, AKNA, CARNMT1, GOSR2, SNX2, GEMIN4, FHL1, AFP, NADSYN1, EMC9, H2AC21, CHID1, TBC1D23, KYAT1, SNRPD1, GGACT, PFDN5, SOD3, SLC9A6, PAX8,
DAZAP2, EIF2B1, RNF6, UNC13B, HAGH, POLM, CEP55, GSTCD, SCN11A, PRKCZ, SETDB2, DYNLT3, KLC3, BLTP1, RELL1, HSBP1, LTAP1, ADI1, LTV1, HMGN1, MRPL34, METAP1D, AAMDC, DPYSL5, VRK2,
HEMGN, MRE11, LPGAT1, ARMC6, HSPB1, PCBP4, IRF4, STK16, WDR82, AGO4, WDR73, ARHGDIA, GTF3A, CMPK2, DIS3, SPTBN4, DDX23, PBDC1, PACS2, TBC1D7, SNAP23, CNOT12, RHOD, SDF2L1, MRPL39,
APOBEC3G, DPAGT1, TRAPPC1, CCDC88C, DPH5, TMEM63B, CCDC9, C22orf39, MRPL11, MRPS24, GRPEL1, SNRPD2, PRDX2, ARL14EP, CANT1, ELAVL4, PNPO, ATG4C, NFATC4, GPD2, ACAA2, TNNI3K, APRT, DUSP22, PZP,
LDHA, MXRA8, CYRIA, KAT2A, ATXN2L, HBE1, LYST, LRCH1, LRPAP1, FUS, PANX2, GPAA1, EEFSEC, LIPT2, MAPK9, MIA3, ABL1, KRT79, ABHD17C, CHCHD6, EXTL2, SMG7, SNX11, TBC1D24, CLIP1,
IRS1, CAND2, SDR16C5, BPTF, ANKLE2, SEPHS2, PSMD5, PFN2, DDRGK1, YAF2, FRMD6, GFUS, SACK1H, PEF1, PIP4K2A, C19orf12, MSTO1, FURIN, AS3MT, SLC25A15, ZFAND5, GAS7, STARD10, RAB25, FPGT,
KITLG, TIPIN, DDAH2, TAF4, PAFAH1B3, AKAP17A, EIF4H, BCHE, HMMR, RPS28, SDSL, ANAPC1, SETX, H1-4, PLS3, PDCD10, CDCA2, MEIS1, PTCD2, FAM50A, ANKRD46, SLC12A2, BROX, MCCC2, GAA,
PLCB3, KLF5, NDUFA5, HIBCH, SUMO1, STK11IP, WDR1, PPP2R2B, OTUD4, MCM4, EFHB, RENBP, SF3B5, NPLOC4, TGFBR3, IMPDH1, ANAPC4, ALKBH7, CPTP, PPP6C, RFC5, RPS6KB2, SORL1, RPL7A, WDFY1,
SLC30A5, HSPA2, SMDT1, PITHD1, HAUS1, PLTP, PALS1, SLC25A3, F2, TPX2, TIMM13, TCEAL4, SH3KBP1, SNX1, TAGLN2, DYNC1LI1, SP2, ZYG11B, SLC30A9, PLEKHA2, ZMYND11, MCL1, GOLGA5, EXT1, NAAA,
FKBP15, MAPKAP1, ZFP36L1, RSL1D1, RAD23B, ANO1, VAMP7, GOLIM4, CLPX, ALDH5A1, WDFY2, MMUT, GPC6, GDI1, KLHDC2, TMEM167A, FYN, MAPK7, SH2D2A, NCSTN, NSMCE3, ZFR, NUBPL, DHX30, ETFDH,
NCBP3, PPP1R2, RIPK1, NUB1, TDP2, STAT1, SGO2, ATP5IF1, KCMF1, PHLDB2, DXO, COMMD1, PTRHD1, CAPN7, GLCE, SGO1, FGFR1, MAGEC2, TSR1, GLYR1, AASDHPPT, RPL7L1, ENG, GNE, ATG5,
THEM6, ZNF185, MTG1, IFT22, LY6D, CYFIP2, VPS26B, RPL29, CTBP2, SFT2D2, TEX10, CSNK1E, RGS14, CHTOP, PHKA2, GALNT5, LPCAT3, KDELR3, MTHFS, TPM3, PDLIM4, ATG4B, EXOC7, PPM1H, ZMYND8,
JARID2, ARHGAP30, LARP4B, BAX, CASK, PAFAH1B1, TMEM11, APOBR, HSPA12A, NOP58, PANK1, SLF2, CNPY4, LOXL3, PPP5C, TNPO3, SESTD1, COG3, SENP6, CHMP2A, GOLGA2, FBXO42, TAGLN3, UBE3A, DNAJC12,
RYR1, IRAK4, CD82, IFT27, POLR2E

Gene set: CAL27_UPPER_AERODIGESTIVE_TRACT
Oral Cavity Squamous Cell Carcinoma cell line (Cancer Cell Line Encyclopedia)
Link: https://depmap.org/portal/cell_line/CAL27_UPPER_AERODIGESTIVE_TRACT
